# ZNF441 (zinc finger protein 441)

Organism: Homo sapiens
Source: ChEA3 tissue library, fibroblast
Content: genes co-expressed with the factor in samples of this tissue

Co-expressed genes (300):
VN1R107P, CIMAP1C, AC112229.1, RP11-347C12.12, ASS1P2, RAF1P1, ATP5MKP1, OR2A42, KRTAP5-9, AC254995.1, RP11-4M23.7, AC004945.1, ZNF426, RP11-71C5.2, RP11-1023L17.2, RP11-689J19.1, SPIN3, GOLGA8O, RP11-893G17.4, AC010150.1, LCORL, MTND2P29, RP11-158I9.1, GS1-114I9.3, RP11-161H23.8,
TAS2R18P, FRG1GP, TPTE2, PRH1-PRR4, RP11-632K20.8, RNF19B, CLOCK, SEPTIN7P4, SLC25A36, TIAM2, USP33, IVD, RP11-274J15.2, POLR3B, METTL6, ZNRF2, PRIMPOL, GTF2F2, CLDN22, CTD-2325A15.3, SUCO, POM121L10P, CTPS2, PSORS1C1, RPS3AP12,
AGL, ACSS2, C5orf24, N4BP2L2, SLC17A4, COPS5, HSPE1P4, TRERF1, TRPC1, AP3M2, MTND4P10, BRWD1, GOLGA8M, AC007906.1, RP11-614F17.1, RP11-89K11.1, ACMSD, ZBTB37, MIMS3P, TUFMP1, EFCAB9, SPMIP11, THUMPD3P1, AP5M1, ZNF345,
RBL1, C19orf18, RP11-22C11.1, SEPTIN7P5, ZNF16, LYPLA2P2, LYST, NT5CP2, TYW5, FAS, CYP4F25P, MGAT4EP, YPEL5, TMEM14A, RP6-127F18.2, AL592183.1, CPLANE1, FBXL4, ATAD1, MUSK, LNPEP, ADAP2, COMMD8, FASTKD2, DST,
C9orf43, HSD3BP5, AC254788.1, SAXO6, ATP8A2P2, HSPD1P11, MMADHC, RPL7AP65, FAM227B, TTC27, TRMT112P3, TPI1P2, CHIC1, SDCCAG8, DUSP2, SETP1, NT5CP1, ABHD6, DNAJB14, FSD1L, E2F6P3, CTD-2566J3.2, AP002962.1, RP13-104F24.3, BOD1L1,
CENPC, RP11-678D18.1, RP11-487I5.4, TSPYL1, SOCS5P2, RPL32P26, RP11-545E8.1, RPL17P26, RPLP1P6, TM2D1, DGKE, DENND1B, STK4, MOCS2, ERGIC2, KHDC1L, ZFR, XCR1, ING4, RPS5P2, FBXW7, POM121L7P, OXR1, ARID5B, SNX19P2,
RP13-104F24.1, RP11-3J10.7, ZNF417, PLA2R1, RPS15AP18, HSPE1P6, DNAJA2, TRIP11, ZNF225, STIMATE-MUSTN1, RP11-43D4.2, GOLGA6L5P, LGALSL, ZC3H6, UBE3A, CIAO1, YIPF6, BLTP1, AKR1B15, AC007325.1, GRM7, CH17-262O2.2, PRH1, CASS4, CHP2,
TASL, MRPS21P3, AP000687.1, ARL6IP1P1, FRG1JP, AKAP9, TLCD5, WASHC2EP, PAFAH1B2, RP11-123C5.5, RUFY3, ZBTB34, UBR3, HYAL4, ZMAT3, MT1HL1, CIBAR1P2, IFRD1, WDR41, ARF1P1, SLC71A1, RPS3AP14, FAM76B, BCO2, IL23R,
USP9YP13, FNIP1, RP11-460G11.2, ARL17B, EEF1A1P26, ZNF514, KANSL1L, MDM2, TSLIG3B, RPL7P61, DPY19L2, FRG1HP, C16orf46, TTC3, SMPD4P1, RP11-805L22.2, BMPR2, TMEM106B, DNAI3, HIKESHI, RIMOC1, SLC30A4, SLC23A3, HERC2P4, LIN7C,
EDRF1, ZNF442, LMTK2, AP000769.1, AEBP2, SIDT1, LYARP1, CDADC1, UACA, SEC22B, TCF7L2, RNF207, MTRES1, CCDC144A, GPR18, RP11-449H3.1, COPB1, CERKL, PUM1, RP11-611O2.3, BLNK, PPWD1, SRSF11, PACRGL, CAGE1,
STX12, RP11-507K12.1, MANEA, ZNG1A, DNAJB13, KIF3A, RP3-514P16.1, RP11-165N19.2, TBK1, BCLAF1, ZNF224, SP140L, MMP16, SLF2, AC131263.1, IGSF11, RP11-259P15.1, CES1P1, RP11-346C16.1, TMTC3, MED7, AKAP10, MTND4P26, SF3B1, EPG5,
APOF, PRELID3BP8, PHC3, OGT, PLA2G2D, MBIP, RP11-299L17.1, RLIMP1, ZSCAN22, PTEN, RGPD5, RP11-745A24.1, CSNK1A1, ANKRD36, ATP6V1C1, NDUFAF5, PPM1D, CHN2, TMEM41B, PSMD14, PPP1R3E, CYP4F60P, TBC1D32, FAM106A, AC073464.11
